TET2 (tet methylcytosine dioxygenase 2)
Homo sapiens, ChEA3 tissue library, endocrine glands

Content: genes co-expressed with the factor in samples of this tissue

Co-expressed genes (300):
ASH1L, KDM6A, SCAF8, ATP8A2P2, JMJD1C, SON, CHD2, ZNF292, SMG1, VPS13B, ZNF782, ZBED6, POU2F1, DDX6, ERBIN, FBXW7, NFAT5, TNKS2, RP11-767N6.2, KLHL24, DIP2B, RP11-157K17.5, AP004289.1, RC3H1, OGA,
KANSL1, TSC1, HELZ, IGF2R, TNKS, RP11-474L11.5, ZBTB40, UBR4, PPP6R3, CEP350, MED13, RBM15, SLC25A39P1, ZNF721, AC073052.1, USP32, OMG, RAB3GAP2, RAPGEF6, RC3H2, FHIP1A, ADAM20, MYSM1, POU5F1P4, TRPM7,
ATF7IP, RB1CC1, SBNO1, AP004290.1, UBXN7, MARK2P8, RP11-393I2.2, SMG1P3, KLHL11, PUM1, HECTD2, ERCC6L2, CCNT2, KMT2A, DYRK1A, ZNF644, RP3-522J7.5, ZNF207, TFPI, TET3, REST, EPC1, TEX10, RBM33, ZMYM4,
ZNF460, BDP1, RP1-37M3.8, CEP162, BRWD3, SLFN12, GPBP1L1, SMG1P1, ZFYVE26, GATAD2B, GAPVD1, LHX4, FNDC3A, LPP, ANKRD17, TOGARAM1, WASHC4, WDR26, NOTCH2NLA, PCF11, KMT2C, RLF, ZC3H11A, RASAL2, MED13L,
KIDINS220, XRN1, RIF1, CENPC, RPL12P24, UBR5, RP11-18B3.3, REV3L, AC008072.1, GJA1P1, LATS2, AC007279.2, SKIL, NPM1P26, ZNF654, RP11-420A21.1, RP11-63K6.1, NF1, SPAG9, AGFG1, MORC3, CFAP69, EP300, ATG14, RP11-456P18.2,
ZNF484, PTBP2, PHF20L1, CLTC, RP11-274B21.1, ZNF586, PEAK1, TCF24, SLC12A6, BRAF, DENND4C, USP24, CCDC186, TYRO3P, RP11-345I18.4, WDFY3, CTD-2522E6.4, CCDC83, RP11-793H13.12, TP53INP1, RP11-311B14.1, RP11-201O14.1, ATP13A3, RP11-397P13.6, BIRC6,
MFAP3, VPS41, PSMA2P1, AC092881.1, NEMP1, CCNT1, MXD1, GCNT7, AC006539.3, LINS1, RP11-392O18.2, UBE3A, ZNF407, SLC68A2P, ASXL2, LIN54, TP53BP1, TAF2, TATDN1P1, FUBP1, SMAD2, TAS2R13, KDM5A, RABGAP1, DDX18P1,
FERRY3, TAS2R18P, ARIH1, KDM4C, AC004945.1, KDM5B, ATG2B, CREBRF, RP11-210K20.6, SWT1, SRFBP1, NBPF19, TAS2R20, CCNH, NOC3L, ANKHD1, ARHGAP12, SAMD8, TMPPE, APOBEC4, ZNF441, RGS17P1, NIPBL, SEC23IP, TAS2R30,
FERP1, UTP20, TRAPPC8, FER, RP11-205A8.3, DDX18P5, XPO4, ZNF805, RPAP2, SMCHD1, AP5Z1, RP11-114M5.1, CELF1, RP11-192M23.1, REL, RP11-631M21.7, PPP1R12A, BRWD1, RP11-673D15.8, MDN1, RP11-737O24.3, RP11-46A10.6, BLZF1, UBE4A, RRP8,
SAMD11P1, SRP72P2, RP11-164H5.1, RNF169, FRYL, USP9X, H1-4, MKLN1, ZKSCAN8, LCLAT1, UAP1L1, RPSAP16, MON2, RIC1, GEM, OGFOD1P1, PHB1P12, SMG1P4, NEDD4, AP004289.2, INO80D, NUFIP2, AC092641.2, DIS3, CNTRL,
ATP11B, ELL, CHM, ADNP2, CCDC169, SMG1P5, ATP6V1C1, FBXO28, LEMD3, LPIN2, SFT2D2, IQUB, RBM19, RP3-521E19.3, TAS2R43, RELL1, MAP3K19, KIAA1328, SACK1A, INO80, FLCN, ARL5B, DNAJC13, UBN2, MDM4,
SLC43A1, HRH1, ASCC3, HECTD4, LZTFL1, AFF4, ALMS1, PLCG2, SYNJ1, RP11-635N19.2, PREPL, HMGB1P7, PRELID1P3, MARCHF7, DHX8, RP11-1070B7.3, INTS6, TULP4, CBX3P5, STARD9, CCDC17, TAS2R50, ZNF317, UHRF2, KRT18P57
